Gene list: MUSCULAR DYSTROPHY
Species: Homo sapiens
Database: Enrichr library ClinVar 2025
Set type: genes associated with a disease
Resource: https://www.ncbi.nlm.nih.gov/clinvar/

Genes (20):
COL6A2, DNAJB6, ANO5, GMPPB, LAMA2, POMT2, DMD, GGPS1, TRAPPC11, TTR, CAPN3, SGCA, DYSF, GOSR2, SELENON, TNPO3, LMNA, PMM2, JAG2, FKRP
